GO term: 7-methylguanosine mRNA capping
Species: Danio rerio
Database: Gene Ontology annotations
Description: The sequence of enzymatic reactions by which the mRNA 5' cap structure, an inverted 7-methylguanosine linked via a 5'-5' triphosphate bridge (m7G(5')ppp(5')X) to the first transcribed residue, is added to a nascent transcript. Additional methylation can occur on the ribose sugars of the first and second nucleotides adjacent to the m7G nRNA cap. These methylations are often referred to as N6,2'-O-dimethyladenosine (m6,2A) and N6,2'-O-dimethylguanosine (m6,2G), respectively.
Identifier: GO:0006370
Synonyms: 5' mRNA capping; 5'-end mRNA processing; mRNA capping
Parent terms: is a mRNA processing; is a 7-methylguanosine RNA capping
Aspect: biological process
Evidence codes: IBA biological aspect of ancestor; IEA electronic annotation; ISS sequence or structural similarity

Genes annotated directly (4):
- rngtt (RNA guanylyltransferase and 5'-phosphatase): involved in, IEA; ISS; IBA
- cmtr2 (cap methyltransferase 2): involved in, ISS; IBA; IEA
- rnmt (RNA (guanine-7-) methyltransferase): involved in, IEA; ISS; IBA
- cmtr1 (cap methyltransferase 1): involved in, ISS; IBA; IEA
